Compound: rac BHFF
Species: Homo sapiens
Database: Probes & Drugs

Targets (5):
- GABBR1 (gamma-aminobutyric acid type B receptor subunit 1): allosteric modulator; biochemical pActivity 6.63
- GABBR2 (gamma-aminobutyric acid type B receptor subunit 2): allosteric modulator; biochemical pActivity 6.63
- KCTD12 (potassium channel tetramerization domain containing 12): allosteric modulator; biochemical pActivity 6.63
- KCTD16 (potassium channel tetramerization domain containing 16): allosteric modulator; biochemical pActivity 6.63
- KCTD8 (potassium channel tetramerization domain containing 8): allosteric modulator; biochemical pActivity 6.63
